# retinal metabolic process (GO:0042574)

Organism: Mus musculus
Source: miEAA, GO Annotations indirect mature

microRNAs (23):
mmu-miR-345-5p, mmu-miR-200b-3p, mmu-miR-3057-3p, mmu-miR-3970, mmu-miR-188-3p, mmu-miR-15a-5p, mmu-miR-429-3p, mmu-miR-686, mmu-miR-1195, mmu-miR-26a-5p, mmu-miR-211-5p, mmu-miR-200c-3p, mmu-miR-376c-3p, mmu-miR-343, mmu-miR-712-5p, mmu-miR-204-5p, mmu-miR-3089-5p, mmu-let-7b-5p, mmu-miR-804, mmu-miR-1930-5p, mmu-miR-3060-3p, mmu-miR-136-5p, mmu-miR-3473c
